microRNA set: icosanoid metabolic process
Species: Homo sapiens
Database: miEAA, miRPathDB GO Biological process mature

microRNAs (2):
hsa-miR-199a-5p hsa-miR-146a-5p
